# ORM2

Organism: Homo sapiens
Source: Harmonizome dataset Pathway Commons Protein-Protein Interactions
Set type: interacting protein
Association: protein-protein associations from low-throughput or high-throughput protein-protein interaction data
Measurement: association by data aggregation

orosomucoid 2. This gene encodes a key acute phase plasma protein. Because of its increase due to acute inflammation, this protein is classified as an acute-phase reactant. The specific function of this protein has not yet been determined; however, it may be involved in aspects of immunosuppression. [provided by RefSeq, Jul 2008] (NCBI Entrez Gene Database, 5005)

Genes (62):
- APOA4 (apolipoprotein A4)
- C4BPB (complement component 4 binding protein beta)
- FGB (fibrinogen beta chain)
- APOE (apolipoprotein E)
- FN1 (fibronectin 1)
- SAA2 (serum amyloid A2)
- ITIH2 (inter-alpha-trypsin inhibitor heavy chain 2)
- IGFALS (insulin like growth factor binding protein acid labile subunit)
- DNA2 (DNA replication helicase/nuclease 2)
- APOC3 (apolipoprotein C3)
- IGLL5 (immunoglobulin lambda like polypeptide 5)
- IGLC2 (immunoglobulin lambda constant 2)
- C4A (complement C4A (Chido/Rodgers blood group))
- F2 (coagulation factor II, thrombin)
- CP (ceruloplasmin)
- APOM (apolipoprotein M)
- CD5L (CD5 molecule like)
- PLG (plasminogen)
- APOA2 (apolipoprotein A2)
- PON1 (paraoxonase 1)
- C4BPA (complement component 4 binding protein alpha)
- OPTN (optineurin)
- EPYC (epiphycan)
- C3 (complement C3)
- FGA (fibrinogen alpha chain)
- GC (GC vitamin D binding protein)
- KIRREL1 (kirre like nephrin family adhesion molecule 1)
- PON3 (paraoxonase 3)
- GCC2 (GRIP and coiled-coil domain containing 2)
- HPR (haptoglobin-related protein)
- APOC1 (apolipoprotein C1)
- FGG (fibrinogen gamma chain)
- UBE2L3 (ubiquitin conjugating enzyme E2 L3)
- COL6A6 (collagen type VI alpha 6 chain)
- ALB (albumin)
- PRDX6 (peroxiredoxin 6)
- DUOX1 (dual oxidase 1)
- HP (haptoglobin)
- LUM (lumican)
- A2M (alpha-2-macroglobulin)
- A1BG (alpha-1-B glycoprotein)
- TTR (transthyretin)
- C6 (complement C6)
- IGHG2 (immunoglobulin heavy constant gamma 2 (G2m marker))
- APCS (amyloid P component, serum)
- STK3 (serine/threonine kinase 3)
- SPTLC2 (serine palmitoyltransferase long chain base subunit 2)
- KLC1 (kinesin light chain 1)
- HRG (histidine rich glycoprotein)
- CYP39A1 (cytochrome P450 family 39 subfamily A member 1)
- KNG1 (kininogen 1)
- SAA4 (serum amyloid A4, constitutive)
- AHSG (alpha 2-HS glycoprotein)
- APOC2 (apolipoprotein C2)
- C1S (complement C1s)
- CLU (clusterin)
- HNF4A (hepatocyte nuclear factor 4 alpha)
- CFH (complement factor H)
- VTN (vitronectin)
- C1R (complement C1r)
- ITIH4 (inter-alpha-trypsin inhibitor heavy chain 4)
- APOA1 (apolipoprotein A1)

Link: http://www.ncbi.nlm.nih.gov/gene/5005
